Organism: Rattus norvegicus
Source: Alliance of Genome Resources disease annotations
Evidence codes: IEA electronic annotation

Associated genes (1):
- Rrp7a (ribosomal RNA processing 7 homolog A): implicated via orthology, IEA based on RRP7A (Hsa)

Disease: primary autosomal recessive microcephaly 28
A primary autosomal recessive microcephaly that is characterized by reduced head size (down to -8 SD) and variably impaired intellectual development apparent from early childhood and that has material basis in homozygous mutation in the RRP7A gene on chromosome 22q13.
Identifier: DOID:0051039
Synonyms: MCPH28
Parent terms: is a autosomal recessive primary microcephaly
